Compound: PD243158
Species: Homo sapiens
Database: Probes & Drugs

Targets (9):
- ABL1 (ABL proto-oncogene 1, non-receptor tyrosine kinase): biochemical pActivity 4.2
- AURKB (aurora kinase B): biochemical pActivity 4.6
- BTK (Bruton tyrosine kinase): biochemical pActivity 4.3
- CDK7 (cyclin dependent kinase 7): biochemical pActivity 4.7
- CLK4 (CDC like kinase 4): biochemical pActivity 4.2
- CSNK1A1 (casein kinase 1 alpha 1): biochemical pActivity 4.4
- DYRK1B (dual specificity tyrosine phosphorylation regulated kinase 1B): biochemical pActivity 4.1
- MAP4K2 (mitogen-activated protein kinase kinase kinase kinase 2): biochemical pActivity 4.9
- PDGFRA (platelet derived growth factor receptor alpha): biochemical pActivity 4.8
